# Retinal Vein Occlusion

Organism: Homo sapiens
Source: DisGeNET, all sources
Class: Disease or Syndrome

Score 0.3 or more (3):
VEGFA, F5, ITGA2

Score 0.1 to 0.3 (13):
IL6, AQP1, AQP4, FGF2, IL1B, KCNJ10, VEGFB, NRP1, SERPINC1, CYP1B1, LOXL1, MTHFR, MYOC

Score below 0.1, mostly text-mined (60):
- F2 (coagulation factor II, thrombin)
- SERPINE1 (serpin family E member 1)
- ACE (angiotensin I converting enzyme)
- EDN1 (endothelin 1)
- MMP2 (matrix metallopeptidase 2)
- WASF1 (WASP family member 1)
- HPSE (heparanase)
- VKORC1 (vitamin K epoxide reductase complex subunit 1)
- ALB (albumin)
- APOE (apolipoprotein E)
- CBS (cystathionine beta-synthase)
- COX8A (cytochrome c oxidase subunit 8A)
- CPB2 (carboxypeptidase B2)
- CSF1R (colony stimulating factor 1 receptor)
- CX3CR1 (C-X3-C motif chemokine receptor 1)
- FLT1 (fms related receptor tyrosine kinase 1)
- IFNG (interferon gamma)
- IL2 (interleukin 2)
- IL4 (interleukin 4)
- CXCL8 (C-X-C motif chemokine ligand 8)
- IL10 (interleukin 10)
- IL16 (interleukin 16)
- IL17A (interleukin 17A)
- IL18 (interleukin 18)
- CXCL10 (C-X-C motif chemokine ligand 10)
- JAK2 (Janus kinase 2)
- TNPO1 (transportin 1)
- LPA (lipoprotein(a))
- CXCL9 (C-X-C motif chemokine ligand 9)
- MMP10 (matrix metallopeptidase 10)
- PPP1R12A (protein phosphatase 1 regulatory subunit 12A)
- NOS3 (nitric oxide synthase 3)
- PNP (purine nucleoside phosphorylase)
- SERPINB2 (serpin family B member 2)
- PLXNA2 (plexin A2)
- PON1 (paraoxonase 1)
- PROC (protein C, inactivator of coagulation factors Va and VIIIa)
- ROS1 (ROS proto-oncogene 1, receptor tyrosine kinase)
- S100A12 (S100 calcium binding protein A12)
- CCL7 (C-C motif chemokine ligand 7)
- CCL8 (C-C motif chemokine ligand 8)
- CCL13 (C-C motif chemokine ligand 13)
- CCL21 (C-C motif chemokine ligand 21)
- CCL22 (C-C motif chemokine ligand 22)
- CCL25 (C-C motif chemokine ligand 25)
- CXCL11 (C-X-C motif chemokine ligand 11)
- CXCL12 (C-X-C motif chemokine ligand 12)
- TNF (tumor necrosis factor)
- PHLDA2 (pleckstrin homology like domain family A member 2)
- VCAM1 (vascular cell adhesion molecule 1)
- TNFRSF10A (TNF receptor superfamily member 10a)
- SEMA3A (semaphorin 3A)
- MMRN1 (multimerin 1)
- HEY1 (hes related family bHLH transcription factor with YRPW motif 1)
- RPTOR (regulatory associated protein of MTOR complex 1)
- MAPKAP1 (MAPK associated protein 1)
- SESN2 (sestrin 2)
- TDRD9 (tudor domain containing 9)
- HYLS1 (HYLS1 centriolar and ciliogenesis associated)
- LOC102724560 (cystathionine beta-synthase like)

UMLS: C0035328
